Organism: Mus musculus
Source: Gene Ontology annotations
Aspect: cellular component
Evidence codes: IBA biological aspect of ancestor; IDA direct assay; IEA electronic annotation; ISO sequence orthology; ISS sequence or structural similarity

Genes annotated directly (8):
- Ift122 (intraflagellar transport 122): part of, IDA (part of fibroblast) PMID:20889716; ISS; IBA; IEA; 1 more
- Ift140 (intraflagellar transport 140): part of, IDA (part of fibroblast) PMID:20889716; IBA; IEA; ISO
- Ift38 (intraflagellar transport 38): part of, IDA PMID:26980730
- Ift43 (intraflagellar transport 43): part of, IDA (part of fibroblast) PMID:20889716; IEA; ISS; IBA; 1 more
- Ttc21a (tetratricopeptide repeat domain 21A): part of, IBA
- Ttc21b (tetratricopeptide repeat domain 21B): part of, IDA (part of fibroblast) PMID:20889716; ISS; IBA; IEA; 1 more
- Wdr19 (WD repeat domain 19): part of, IDA (part of fibroblast) PMID:20889716; ISS; IBA; IEA; 1 more
- Wdr35 (WD repeat domain 35): part of, IDA (part of fibroblast) PMID:20889716; ISS; IBA; IEA; 1 more

Genes annotated directly: part of, IEA (13):
Ift22 Ift52 Ift46 Ift54 Ift20 Ift74 Ift172 Ift81 Ift80 Ift57 Ift56 Ift27 Ift25

GO term: intraciliary transport particle A
The smaller subcomplex of the intraciliary transport particle; characterized complexes have molecular weights of 710-760 kDa.
Identifier: GO:0030991
Synonyms: intraflagellar transport complex A; intraflagellar transport particle A
Parent terms: is a protein-containing complex; part of intraciliary transport particle
